Organism: Homo sapiens
Source: Enrichr library Rare Diseases AutoRIF Gene Lists
Set type: genes associated with a disease
Resource: https://amp.pharm.mssm.edu/geneshot/

Genes (86):
ACE, AGA, ANG, APC, APCS, ARSA, BAD, BOLL, C1R, C2, C3, C7, CAD, CASP8, CBLIF, CCL2, CCND1, CCNE1, CCS, CD1D, CD2, CD4, CD40, CD58, CD86,
CDR1, CDR2, CHIA, CIT, COIL, CRP, CSF3R, CXCL9, DENND2B, DR1, FAS, FOXO3, FRY, GALE, HDAC1, HLA-A, HLA-B, HLA-C, IL10, IL2, ISM2, ITPA, IVD, KIR3DL1, KIT,
MAL, MSRA, MTOR, MUSK, NRL, PDC, POLI, PTGS2, PTS, RAB10, REN, RHO, RUNX1, SAG, SCT, SELENOK, SELENOM, SELENOO, SELENOV, SELL, SELP, SMAD3, SOCS1, SPR, ST20,
ST7, STAT3, STRADA, STS, TANK, TBX21, TNF, TST, TYR, VHL, ZAN

Gene list: Staphylococcal food poisoning
